Organism: Mus musculus
Source: Enrichr library Allen Brain Atlas
Set type: genes expressed above or below the brain average in a brain structure
Resource: http://www.brain-map.org/

Up-regulated or higher (301):
Actn2, Adamts3, Adcy7, Adh4, Adipoq, Agbl5, Ahctf1, Ak7, Akap7, Aldh4a1, Aldob, Aldoc, Angpt4, Ankrd39, Ap1s2, Hap1, Arhgap5, Arl10, Arrdc3, Asl, Ate1, Atxn7l1, Axin2, Baiap3, Banf2,
Bcl11a, Bend6, Bicd2, Bmf, Bmp4, Bnc2, Bpifb3, C14ORF166, C17ORF75, C17ORF80, C1ORF189, C20ORF96, C2ORF40, C4ORF46, C8ORF76, C8ORF82, Cachd1, Capsl, Caskin1, Casp8, Cbln2, Ccdc180, Ccdc39, Ccl1, Ccl28,
Ccnd1, Ccnl1, Cd83, Cdc7, Cdh24, Cdhr4, Cep164, Cfap100, Cldn7, Clpb, Col15a1, Col16a1, Cr1l, Cubn, Cul4b, Cul7, Cxcr4, CYP2J2, Cyth4, D2hgdh, Ddx21, Dgkq, Disp2, Dlec1, Dnai3,
Dnajb7, Dnajc27, Doc2a, Dok3, Drc11, Dsg3, Dusp11, Dync2h1, Dync2li1, Dynlrb2, Dzip3, Ece2, Elp3, Elp4, Epas1, Epha10, Epha8, Fads2, Fam149a, Fanci, Fbxl13, Fbxo10, Fcna, Fcrl1, Flnc,
Flywch1, Fmo5, Foxf2, Foxj1, Frmd4a, Fxr2, Fxyd3, Gabrr1, Ghdc, Gins2, Gja1, Glra3, Got1l1, Gp1bb, Gpc5, Gprc5a, Grm7, Gsto2, Ngb, H2ac15, Hdac11, Helt, Higd1c, Hpse2, Hs6st2,
Icmt, Ift81, Igsf10, Igsf5, Igsf8, Kat8, Kbtbd4, Kcna2, Kcnn3, KIAA1024L, Kif24, Klhl1, L3mbtl1, Lamp3, Lcn9, Lctl, Lef1, Lhfpl4, Lig4, Lims2, Lin37, LOC100505767, Lrfn5, Lrit2, Lrrc36,
Lrrc43, Lrrk1, Ltbp3, Lypd4, Lypd6b, Mab21l1, Mapk15, Med12l, Mill2, Mis18bp1, Mrpl4, Mthfs, Mxd1, Mybph, Nbas, Ncr1, Ndrg2, Ndufa12, Necap2, Nectin2, Nmral1, Nol7, Nova1, Npff, Npm3,
Nr2e1, Nr2f2, Oat, Odad1, Ogfod1, Ogfod2, Opalin, Oplah, Oprl1, Or1n2, OR1S1, Or4n5, Or51e1, Otx2, Paqr6, Pcdh18, Pdlim4, Pdxk, Pgrmc2, Pigh, Pik3c2a, Pilrb1, Pkia, Pkib, Plk5,
Plscr5, Polr1c, Pou4f1, Ppa2, Ppargc1b, Ppil6, Ppp1r27, Ppp1r3d, Ppt2, Prmt2, Ptchd1, Pum1, Pygb, Rab9b, Ralgapb, Ramp1, Rarres2, Rasa2, Rasgrf2, Rassf1, Renbp, Rfx1, Rfx7, Rgma, Rhbdd2,
Rhbg, Riok1, Rnase11, Rnase12, Rpl27a, Rpl37a, Rsad2, Rwdd2a, Scgn, Sema3f, Sema6a, Septin12, Serpinf1, Sfn, Sfxn4, Sh2d7, Sh3rf1, Sh3yl1, Shc3, Slc10a2, Slc1a6, Slc24a4, Slc25a29, Slc25a41, Slc25a43,
Slc26a5, Slc8a3, Sncg, Snx32, Socs3, Sox15, Spag5, Specc1, Spink1, Spns3, Srpk3, Susd2, Tac2, Tceal7, Tcf7l2, Tfcp2l1, Tm4sf20, Tmco1, Tmem109, Tmem212, Tmx4, Trem1, Trim21, Trim66, Tspan6,
Ttk, Ttc12, Ttc16, Ttll10, Tubgcp3, Twist2, Ube2e1, Ubl4b, Urm1, Vwa3a, Vwa5b2, Wwp2, Zbtb2, Zbtb7b, Zfp467, Zfp521, Zfp551, Zfp639, Zfyve16, Zmym6, Zmynd10, ZNF14, ZNF23, ZNF358, ZNF606,
ZNF804B

Down-regulated or lower (300):
Aadacl4 Acap1 Acp2 Acy3 Adad2 Adrb2 Akap3 Aldh16a1 Alg8 Ankar Ankle2 Ankrd22 Aplf Arf6 Arhgap24 Arhgap30 Arhgap9 Arhgef9 Arid3a Aspm Atf6 Atg14 Atp2c2 Azin1 Bbs1
Bcl2l13 Bcl7c Bola3 Btg3 Btn1a1 C10ORF32 C11ORF24 C11ORF53 C14ORF159 C1ORF35 C1ORF85 C1qtnf7 C1ra C2cd4a C2ORF47 C3ORF38 C8ORF4 Camsap1 Ccdc70 Ccdc8 CCL21 Cd5 Cd8b1 Cdc37 Cdhr5
Cdk5rap1 Cep290 Cib3 Cimap1d Cmpk1 CMTM2 Cndp2 Cntd1 Commd1 Coq8b Crispld2 Cryba1 Gip Cthrc1 Cwc27 Ddah2 Ddx46 Dhx40 Diaph3 Dmrt2 Dnajb11 Dscc1 Dvl2 Ece1 Eci1
Eda2r Eif3b Eif6 Elovl3 Etfdh Exosc6 Fam167b Fam98a Fancb Fancm Fbrs Fbxl20 Fbxo48 Fetub Fitm1 Foxr2 Fst Ftsj1 Fyb2 Gabra2 Galk1 Gata6 Gba2 Gdnf Ggt6
Glo1 Gp9 Gpn2 Grhl1 Gstm4 Gypc GZMH Hat1 Heyl Hmox1 Hpn Hsd3b2 Hspb1 Hspg2 Hyal3 Il17rd Ipp Isg15 Isx Itgb3 Jaml Jph1 Kcnrg Kin Klhl12
Klk7 Krt24 Krt80 Lancl2 Larp7 Lck Ldlrap1 Lin54 Lipi Lrrc58 Luc7l Lum Maml3 Mcee Mcrs1 Mep1a Met Mettl5 Mettl6 Mlec Morc1 Mrpl12 Mrpl33 Mrpl36 Mrpl43
Mrps12 Mrps18b Msh4 Msi1 Mylk4 Myo1g Myoz1 Nalcn Nanp Nat8 Ncf1 Ncstn Nfxl1 Nhej1 Niban1 Nmrk1 Nol11 Npc2 Nucb2 Nudt17 Nuf2 Oc90 Olfml2b Or4b1 Otol1
Otop3 Pabpc4 Padi6 Pde6h Pdia5 Pdyn Pdzk1ip1 Pgm5 Phtf2 Pign Pla2g2c Plekho2 Plscr1 Ppfia2 Prkd1 Proz Prr16 Prss36 Ptgis Ptp4a2 Ptpn22 Pudp Rab32 Rab39a Rab7b
Ralb Rasgrp4 Rcc1l Reep4 Reep6 Retreg1 Rexo2 Rilpl2 Rnf139 Zfp36 Ror1 Rorc Rpa3 Rpain Rpl18a Rps6kb1 Rrp36 S100a14 Scmh1 Sdk1 Sec16b Sele Serpina5 Serpina6 Serpine1
Sftpa1 Sh3bgrl SI Sipa1l3 Slc17a3 Slc22a3 Slc25a20 Slc25a45 Smarce1 Snrpb2 Sorbs2 Sptlc1 St6galnac6 Stxbp2 Sugt1 Sycn Sycp1 Sytl3 Sytl5 Tab2 Tal2 Tanc1 TAS2R13 Tceal5 TCTE3
Tdo2 Tert Tex12 Tgm1 Thap7 Thbs2 Them5 Thrsp Timm50 Tle1 Tm6sf1 Tmem161b Tmem167 Tmem213 Tmem239 Tmem38b Top3a Trh Tspan31 Tstd1 Ttc36 Tusc2 Tyms Ube2d2a Uck2
Ufsp1 Ugt1a1 Upk1a Upk3a Upp1 Usp1 Vill Vwa3b Wars2 Wnt4 Xcr1 Xkr4 Yap1 Ybx1 Yipf4 Yipf5 Yrdc Zbed3 Zc3h18 Zc3hc1 Zcchc24 Zdhhc19 Zfp672 ZNF397 Zyg11a

Set: intermediate stratum of m1AD
